Disease: Distal peripheral sensory neuropathy
Species: Homo sapiens
Database: DisGeNET, all sources
UMLS: C4021582
Class: Disease or Syndrome

Score 0.1 to 0.3 (6):
- GSN (gelsolin)
- HADHA (hydroxyacyl-CoA dehydrogenase trifunctional multienzyme complex subunit alpha)
- HADHB (hydroxyacyl-CoA dehydrogenase trifunctional multienzyme complex subunit beta)
- DKK1 (dickkopf Wnt signaling pathway inhibitor 1)
- SPG11 (SPG11 vesicle trafficking associated, spatacsin)
- IBA57 (iron-sulfur cluster assembly factor IBA57)
